# TWIK related potassium channel (TREK)

Organism: Rattus norvegicus
Source: Reactome, Enrichment Map gene sets
Note: members projected from human orthologs

Genes (3):
- Kcnk10 (potassium two pore domain channel subfamily K member 10)
- Kcnk2 (potassium two pore domain channel subfamily K member 2)
- Kcnk4 (potassium two pore domain channel subfamily K member 4)

Identifier: R-RNO-1299503.1
